GOBP_POSITIVE_REGULATION_OF_CHROMOSOME_CONDENSATION
Homo sapiens, MSigDB 2026.2.Hs, GO biological process

positive regulation of chromosome condensation

Exact source: GO:1905821

Members (5):
NCAPD2, NCAPG, NCAPH, SMC2, SMC4
